# PRKRA IDG kinase ARCHS4 coexpression

Organism: Homo sapiens
Source: Enrichr library ARCHS4 IDG Coexp
Set type: genes whose expression correlates most with the named gene across public RNA-seq samples
Resource: http://amp.pharm.mssm.edu/archs4

Genes (299):
SKA2, CTA-85E5.6, HAUS1, RP4-597J3.1, SRP9, SDHD, ANAPC13, MAPK1IP1L, COX16, CLNS1A, BEX4, HELLS, TMSB15A, C9orf72, RBBP4, RP11-163G10.2, CCT8, IGDCC4, BCCIP, EIF4E, TVP23BP1, PAFAH1B2, RARS2, HDAC2, UFSP2,
TMEM209, TMEM14C, BEX3, MLF1, PPIAP33, STMP1, SUMO1, PSMC1P1, EXOSC8, RPL15, WTAP, SNRPE, RP11-255H23.2, CNOT8, RAB1A, EEF1E1, GTF2A2, SBNO1, VDAC2, VBP1, SRSF6, FAM117B, AK6, RIOK2, AC022182.2,
ASCC1, RP11-548N1.1, PRDX3, SRSF7, CNBP, CDKN2AIP, GNAI3, HNRNPH1, C18orf32, PLGRKT, CCDC90B, GET1, UBE2V2, LDHB, THOC2, ZNF732, ATXN10, GEMIN2, PSMA2, RAP2C, NCBP2, MRPL57, UCHL3, UBE2D3, TIMM17A,
STXBP4, MAPK6, DNAAF2, PDS5B, TMEM33, VTA1, CDC123, SETMAR, CTD-2301A4.3, ZNF714, UBE2N, CAPZA2, CTD-2545M3.6, PPA2, FNBP1L, ATP6V1G1, TCEAL8, SNRPN, EXOSC7, DCLRE1C, SPAG7, NDUFV2P1, XTBD1, INTS12, CTD-2228K2.2,
CCNG1, LCMT1, HSPE1-MOB4, ZNF85, SMU1, EIF1B, ACBD3, CSTF3, DNAJC19, ESD, MTPAP, CSNK1A1, DPH6, TSG101, SUMO2, PRPF39, POMP, H2AZ1, NPM1P18, SSB, SRSF3, TPI1, THAP5, ZC3HC1, SRP14,
COPS6, ADH5, RPL5, RPS3AP30, APIP, BTF3P10, PFDN4, ZNF280C, SNRPA1, N4BP2, MDH1, EMC4, ATF7IP, KATNBL1, RP11-611O2.3, WDR54, CCDC160, WSB1, RP4-635E18.9, METTL5, AC090453.1, CPSF3, PSMC6, ZNF738, SINHCAF,
DIABLO, PTBP2, MRS2, FAM171B, BARD1, ZNF254, BET1, TMSB15B, PSMB5, PAIP2, H3-3B, DERL2, GTF3C6, CASP2, CDH2, MLLT11, PDHB, MRPL42, GSTA4, ZNF43, OSTC, NREP, CTC-359D24.3, CNN3, MORF4L2,
TMEM41B, DTWD1, GHITM, EIF2S1, YWHAQ, PSMA1, PAN3, ETNK1, DUSP12, UBA6, WNK3, SNRNP40, NPIPB1P, EIF3M, C6orf62, RCHY1, LRRC40, SNAPC1, RO60, TRMT11, HPF1, CALM2, MPHOSPH6, LSM12, MRPL15,
UBE2E3, TMEM135, KYAT3, RAN, HIGD1A, SLC39A10, VDAC3, HMGN3, C11orf58, ANP32E, NAE1, SPAG16, CASD1, CIBAR1, SMIM20, RLIG1, CD2AP, MCMDC2, BAG4, PSMD14, EIF3E, STMN1, BTF3L4, EIF2S3, AARSD1,
FKBP3, BZW2, PSPH, RAB18, CIAO2A, MORF4L1, CAMK2D, RPS3AP39, IDH1, EID1, HIBCH, ZNF100, CXADR, NDUFV2, DAAM1, NAP1L1, TXNL1, PTGES3, PIGU, UBE2G1, NDUFB6, PPP1CB, TBL1XR1, NR6A1, COA1,
CBX5, COPS4, ARF4P1, PPIL4, ZNF22, MRPS31P5, PCMT1, SKP1, ORC3, SKIL, BCLAF1, NDUFS4, MRPS18C, COPS8, NUTF2, CCNH, SKIDA1, NDUFC1, HNRNPH2, PCNP, ZIK1, SUV39H2, AC009961.2, BZW1, PSMA3,
YAE1, STRN3, LA16C-306E5.1, RBM27, JKAMP, TSPAN6, RP11-80H18.3, BTF3P11, MRPL32, MRPL39, NPM1P13, CNOT7, LSM5, MOB4, MBIP, AK9, SAR1A, MTFR1L, NDUFA5, MRPL22, GTF2F2, C1orf52, ACP1, API5
